Signature: Endometrial_Ferguson06_5genes
Species: Homo sapiens
Database: GeneSigDB
Description: Table 2a: (Lower probe set) Genes differentially expressed in endometrial cancers from African? American and Caucasian women a Affymetrix probe set identifier. b Genes expressed at a lower level in tumors from African? American women compared to those from Caucasian women. c Genes expressed at a higher level in tumors from African? American women compared to those from Caucasian women.
Tissue: Endometrial
Study organism: Human
Platform: affy_U133A
Source paper: PMID 16380157, Table2a1

Genes (5):
CDC42EP2, PIAS4, PLEKHA4, RHOD, RIPOR1
